Compound: TEMAZEPAM
Species: Homo sapiens
Database: Probes & Drugs

Targets (20):
- PDE3A (phosphodiesterase 3A): biochemical pActivity 5.52
- GABRA5 (gamma-aminobutyric acid type A receptor subunit alpha5): positive allosteric modulator; drug target
- GABRP (gamma-aminobutyric acid type A receptor subunit pi): positive allosteric modulator; drug target
- GABRA4 (gamma-aminobutyric acid type A receptor subunit alpha4): positive allosteric modulator; drug target
- GABRB3 (gamma-aminobutyric acid type A receptor subunit beta3): positive allosteric modulator; drug target
- GABRA2 (gamma-aminobutyric acid type A receptor subunit alpha2): positive allosteric modulator; drug target
- GABRA1 (gamma-aminobutyric acid type A receptor subunit alpha1): biochemical pActivity 7.36
- GABRE (gamma-aminobutyric acid type A receptor subunit epsilon): positive allosteric modulator; drug target
- GABRG1 (gamma-aminobutyric acid type A receptor subunit gamma1): positive allosteric modulator; drug target
- LMNA (lamin A/C): biochemical pActivity 6.55
- GABRQ (gamma-aminobutyric acid type A receptor subunit theta): positive allosteric modulator; drug target
- OPRK1 (opioid receptor kappa 1): biochemical pActivity 5.04
- TSPO (translocator protein): modulator
- GABRB2 (gamma-aminobutyric acid type A receptor subunit beta2): positive allosteric modulator; drug target
- GABRD (gamma-aminobutyric acid type A receptor subunit delta): positive allosteric modulator; drug target
- GABRB1 (gamma-aminobutyric acid type A receptor subunit beta1): positive allosteric modulator; drug target
- GABRA6 (gamma-aminobutyric acid type A receptor subunit alpha6): positive allosteric modulator; drug target
- GABRG3 (gamma-aminobutyric acid type A receptor subunit gamma3): positive allosteric modulator; drug target
- GABRG2 (gamma-aminobutyric acid type A receptor subunit gamma2): positive allosteric modulator; drug target
- GABRA3 (gamma-aminobutyric acid type A receptor subunit alpha3): positive allosteric modulator; drug target
